Organism: Homo sapiens
Source: Harmonizome dataset Roadmap Epigenomics Histone Modification Site Profiles
Set type: histone modification site profile
Association: gene-histone modification site profile associations by modification of histone near gene in cell or tissue
Measurement: histone DNA-binding by ChIP-seq

Genes (596):
SLC4A5 CYP3A4 CD177 GRIP1 BEND4 GP9 FBXO32 IFNA5 NKX1-2 PGAM2 SH3BGRL2 MIR320B1 PLAAT1 SGCZ CNNM1 LDB2 NEXMIF COL24A1 ADAMTS19 XYLT1 PLCL1 CLCA1 LEF1 PLPP4 CYP11A1
NPBWR2 ALKAL1 MIR3945 C5AR2 PTCHD1 MIR375 SORCS2 QRFPR FGF12 SLC47A2 KCNH7 LINGO3 GRIN1 PDGFRL KCNA4 CNIH3 FAM135B LOC644189 CTNNA2 KSR2 ABCC11 CPNE4 ANK3 OR10V2P TMC5
RAG1 ZNF536 PLA2G12B ACSM4 CA7 CFD DRD4 ZSCAN1 LOC643201 FAM162B SLC1A2 CLEC12B PTH2R OLFM3 CD164L2 AADACL4 UCP1 PPFIA2 KLK10 RAB6C CRP CNDP1 MIR376A1 DOK5 SST
NLGN4X CALHM6 SORBS2 FGD3 ASTN2 GALNT17 SERHL MIR4752 P2RX5-TAX1BP3 MSC C4BPA FAM3B KCNA3 BCL2L10 CDHR4 VWC2 CA3 SLC43A2 AIFM3 SGPP2 FLJ22184 VSIG10L FGF14-IT1 SPTBN4 GRIN3B
RHCE GSAP SLC6A11 CA14 PCDH19 CYP24A1 DNASE1L2 MAP7D2 PAX1 MIR4420 RGS11 RORB TACR3 HTR1B TRPC5 WFDC9 CHST8 TBC1D30 KCNN2 CLDN3 NEUROD6 TAAR9 SDR42E1 MIXL1 KRT7
HSPB2-C11orf52 CNTNAP5 B3GNT6 FIBIN SNED1 LOC728392 CD3D NUP210 ENO2 RBM46 TRPV4 FAM238C SIRPB2 PPP1R13B JAML CD1C IL20RA EDA DNAH6 NR1I3 LGALS2 EPHA1 ASB2 SLC25A47 SPATA31H1
GRHL2 PAK5 MGC12916 INPP5J P2RX5 OR2B2 CACNG3 SYT4 OR51E1 MYB TGFA NR6A1 TMC3 CRISP2 SLC4A10 MAST4 PIK3R6 PROKR1 VTRNA2-1 MCTP1 EVI5 ACOT11 MLANA RNASE2 MYO1D
LCN1 GRIA3 PRPH2 HCRTR1 DSCAM ADAMTS20 EPHA3 FOXI2 CYP2S1 KHDRBS2 SCUBE2 PRDM14 STMN2 KCNA5 SPINK2 THNSL2 KCNK9 STEAP2 TMEFF2 HS3ST3A1 TMPRSS5 PIEZO2 PAX6 MIR4692 SNAI3
PCP4L1 DPF1 LLGL2 CALCR OR9A2 PPM1N SOFU1 ATP2C2 TPRG1 CCNI2 PAK3 OR1N2 PGCKA1 FXYD6 R3HDML SSTR1 AMMECR1 NPNT MIR300 UNC5C IFNA14 OR8A1 TNFRSF18 MTNR1B SMPDL3B
H1-7 GAL3ST4 CD200R1 HS3ST1 MIR4291 TAFA3 CELSR2 CSTL1 CST5 CCR4 CACNB2 RAB3C GDAP1L1 PRSS36 MEF2B GRID2 FREM3 LOC100130298 FXYD6-FXYD2 SLCO2B1 DBX1 SHANK3 PILRA MFAP5 GPRIN3
OR5AU1 UNC80 B3GAT2 LINC00485 AP1B1P1 MMP24 AKR7A3 TCHHL1 SCUBE3 NEIL1 MYLK4 RTBDN GABRA2 TRPV6 RAB29 ANO5 ROBO2 INSYN2A GIPC2 MPL TRIM72 SLC52A1 CFAP157 SLCO5A1 B3GNT7
CCDC175 MIR1200 PCDH17 VENTX RASL10A OR13J1 HUNK RTL4 PCSK1 KCTD8 PODN C3orf22 MGC2889 ODF1 CHDH PTCHD4 IL17C UNC5D LOC100506085 ARHGAP44 GLS2 SCIN LOC100129534 MCHR1 KLHL1
CNTN1 LMO2 ZNF663P PKP2 EPHA6 CECR2 SP9 C1orf94 GRIA4 FUT9 CATSPERB ITIH6 CERS4 NMBR NKX6-1 WEE2 ILDR1 LOC100128531 RPL31P11 TAC1 HAO2 NALF2 PDZD4 DKK2 SH2D3C
GOLGA8A PGR DGKI TNFRSF13C GRIN2D APOE SLC37A2 MIR378D1 PRKCB IL17REL ELSPBP1 SLC43A1 LINC00173 NR1H4 LVRN HMGCS2 LINC00574 MSMB PCDHB1 HELT UNC13A ZNF385B NPM2 SSTR3 MIR7-3
ACP3 SEC14L3 RBFOX1 KCNIP4 ATP2A3 LOC339807 ELMO1 JAM2 IQCF4P NPFFR1 AMN SORCS1 SERPINB12 NMU NOSTRIN PHACTR3 TACR1 CCR1 LRATD1 FGF10 AQP10 LILRB5 HSPA7 CNFN NR2E1
HK2 GLIPR2 GPC3 SCARA3 GALR1 CLSTN3 SSUH2 MYORG PRR35 CIMAP2 FOXE1 ASCL1 PDZRN4 SEPTIN4 CLK3 UMODL1 TG GATM CPLX4 ABCC13 FOXF2 KRT6A NLGN1 S100B DEFA6
SNCB HSPB2 CD8A NRXN1 TBXT ICAM5 BSX IRX1 DPYSL5 CALHM1 MIR124-1 RHBDL2 FAM13C SRMS PRAMEF12 POU3F4 AHCY GNG8 MS4A15 PLD5 CD3G SOX3 MEOX2 SVOP GH2
AJAP1 BTC CDRT7 PLA2G3 PCP4 DMRT3 COX6B2 ITK SLIT2 PLIN1 KRT75 SRRM4 SCGB3A2 GRIN2A MEST PTGDR PDLIM2 CLC OR2C1 ITIH5 OR4B1 ZACN CD244 FBXO39 DAGLA
CD34 TRPM3 HHEX GVINP1 FAM184B SPZ1 PHYHIPL LINC01549 C3P1 GJB2 ASIC4 PROP1 KLHDC8A P4HA3 DPY19L2P4 SLC7A14 SOX2 RTP1 CFTR NAT8 LRAT CR1 TBL1Y GUCA1A GRM7
FAM120A2P HS3ST3B1 CCL7 SHISA6 MIR196A1 IL20 DBNDD2 NDNF SPECC1 GRTP1 LINC01558 ISM2 GRM3 SH2B2 DAO SLC34A3 OR10P1 RGCC FMNL1 L1TD1 CCN5 PANX3 TRHDE TAS2R41 MYO7B
SPHKAP LINC00272 NOL4 CD48 PERM1 NIM1K BTNL8 LOC389033 SCN11A PNOC TRPC3 TAS2R1 TSHZ2 ABCG4 BEGAIN ZNF215 LOC283440 GAB3 PRRX1 ATP2C1 CYP2F1 FAM167A-AS1 COL25A1 UPK2 SMTNL1
KRT71 SNTG1 LRGUK DHDH SAMD7 GAD1 ZBTB7C MS4A1 HTR3E SGCA AKR1B15 UGT1A10 SFMBT2 TRIM36 SORL1 DYTN ANO7 KRT38 INSL4 CBX7 AP3B2 CCL22 C1QTNF12 OSBP2 ENPP6
SEMA3F MIR3907 ICOS KCTD1 NRIP2 HMX3 B3GNT4 ARHGAP40 KRT4 B3GAT1 MARCHF11 RNF175 ICAM3 MAP7 SYNPO NPW TF RASL12 CHRDL1 IL13 KCNG3 ARVCF TOX3 FGF19 TMEM151B
HAPLN3 PDLIM3 LOC440461 EIF4E1B CYP7B1 OTULINL SLC16A12 ST8SIA4 EPS8L1 PENK DEFB126 HAS2 OBSCN DACH2 FOXB1 MIR4497 TMEM181 MIR4675 LOC400940 KCNV1 PRM2

Set: H3K27me3_H1 Derived Mesenchymal Stem Cells
